Fallopian Tube Carcinoma
Homo sapiens, Harmonizome dataset DisGeNET Gene-Disease Associations

A fallopian tube cancer that is located_in the fallopian tube. (Human Disease Ontology, DOID_1963)

Link: https://www.disgenet.org/browser/0/1/0/C0238122
Set type: disease
Association: gene-disease associations curated from genetic association studies
Measurement: genetic association by data aggregation from genome-wide association and other genetic association studies

Genes (18):
BRCA2, BRCA1, MUC16, ATM, BARD1, TP53, EGFR, PSMC3IP, CCNE1, CDKN1B, ERBB2, RAD51D, NF2, MMP9, CIB1, IDO1, DNAI7, MRC1
